Organism: Rattus norvegicus
Source: Alliance of Genome Resources disease annotations
Evidence codes: IEA electronic annotation

Associated genes (1):
- Irf8 (interferon regulatory factor 8): implicated via orthology, IEA based on Irf8 (Mmu)

Disease: familial chronic myelocytic leukemia-like syndrome
A chronic myeloid leukemia characterized by chronic myelocytic leukemia in early infancy and absence of the BCR/ABL fusion gene (Philadelphia chromosome).
Identifier: DOID:0060761
Synonyms: Cml-Like Syndrome, Familial
Parent terms: is a chronic myeloid leukemia; is a Hereditary Neoplastic Syndromes
